Organism: Homo sapiens
Source: MSigDB 2026.2.Hs, Human Phenotype Ontology

Members (51):
- AARS1 (alanyl-tRNA synthetase 1)
- ALS2 (alsin Rho guanine nucleotide exchange factor ALS2)
- ATP13A2 (ATPase cation transporting 13A2)
- CACNA1A (calcium voltage-gated channel subunit alpha1 A)
- CACNA1H (calcium voltage-gated channel subunit alpha1 H)
- DLAT (dihydrolipoamide S-acetyltransferase)
- EIF2AK2 (eukaryotic translation initiation factor 2 alpha kinase 2)
- ERLIN1 (ER lipid raft associated 1)
- FMR1 (fragile X messenger ribonucleoprotein 1)
- FUS (FUS DNA/RNA binding protein)
- GABRA1 (gamma-aminobutyric acid type A receptor subunit alpha1)
- GABRB3 (gamma-aminobutyric acid type A receptor subunit beta3)
- GABRG2 (gamma-aminobutyric acid type A receptor subunit gamma2)
- GAMT (guanidinoacetate N-methyltransferase)
- GJC2 (gap junction protein gamma 2)
- GNE (glucosamine (UDP-N-acetyl)-2-epimerase/N-acetylmannosamine kinase)
- GPR88 (G protein-coupled receptor 88)
- HIBCH (3-hydroxyisobutyryl-CoA hydrolase)
- HSPD1 (heat shock protein family D (Hsp60) member 1)
- JRK (Jrk helix-turn-helix protein)
- KARS1 (lysyl-tRNA synthetase 1)
- KIF1C (kinesin family member 1C)
- LAMA1 (laminin subunit alpha 1)
- LMNB1 (lamin B1)
- MAPT (microtubule associated protein tau)
- NAA10 (N-alpha-acetyltransferase 10, NatA catalytic subunit)
- NKX6-2 (NK6 homeobox 2)
- PEX10 (peroxisomal biogenesis factor 10)
- PI4KA (phosphatidylinositol 4-kinase alpha)
- PIGA (phosphatidylinositol glycan anchor biosynthesis class A)
- PIGT (phosphatidylinositol glycan anchor biosynthesis class T)
- PLP1 (proteolipid protein 1)
- POLR1A (RNA polymerase I subunit A)
- PRNP (prion protein (Kanno blood group))
- RNU12 (RNA, U12 small nuclear)
- SIGMAR1 (sigma receptor chaperone 1)
- SKOR2 (SKI family transcriptional corepressor 2)
- SORD (sorbitol dehydrogenase)
- SPG11 (SPG11 vesicle trafficking associated, spatacsin)
- SPTBN1 (spectrin beta, non-erythrocytic 1)
- SPTLC1 (serine palmitoyltransferase long chain base subunit 1)
- SPTLC2 (serine palmitoyltransferase long chain base subunit 2)
- SYNE1 (spectrin repeat containing nuclear envelope protein 1)
- TARDBP (TAR DNA binding protein)
- TMEM63A (transmembrane protein 63A)
- TRMT2B (tRNA methyltransferase 2B)
- TTPA (alpha tocopherol transfer protein)
- UBQLN2 (ubiquilin 2)
- UCHL1 (ubiquitin C-terminal hydrolase L1)
- VAMP1 (vesicle associated membrane protein 1)
- VPS13A (vacuolar protein sorting 13 homolog A)

Gene list: HP_ABNORMAL_HEAD_MOVEMENTS
Abnormal head movements
Exact source: HP:0002457
